Organism: Homo sapiens
Source: miEAA, miRTarBase mature

microRNAs (8):
hsa-let-7a-5p, hsa-let-7c-5p, hsa-let-7d-5p, hsa-miR-103a-3p, hsa-miR-125b-5p, hsa-miR-16-5p, hsa-miR-26a-5p, hsa-miR-93-3p

microRNA set: SLC35A4
